fat body
Homo sapiens, Harmonizome dataset TISSUES Text-mining Tissue Protein Expression Evidence Scores

A fatty tissue especially of nearly mature insect larvae that serves as a food reserve. (BRENDA Tissue and Enzyme Source Ontology, BTO_0000442)

Set type: tissue
Association: protein-tissue associations from automated text-mining of biomedical literature
Measurement: association by text-mining

Genes (301):
PGLYRP1, PYGB, PYGL, PYGM, REL, ADSL, INS, ULK1, TREH, SERPINB1, AFF3, LGALS4, HPGDS, LYZ, FTH1, PSPC1, TMEM38A, LEP, ACTL8, SERAC1, SGPP1, SLC25A27, RPL8, COASY, ATG101,
TGIF2LY, INSR, XDH, CTSL, TF, NPS, GSTA2, ENPP3, GSTA1, LPL, EDF1, TP53INP2, SNX18, GSTA3, GSTA4, SGPP2, HSPA4, FTL, GABARAP, RHEB, PGLYRP2, CTSB, PLIN1, DECR1, SCD,
RPL37A, RGN, USP1, MAPK15, FOXN2, ATG3, RB1CC1, TGIF2LX, SCP2, RPS6KB1, ACP3, PIK3R4, SPG7, BIRC8, KDM1A, ENPP1, SNCAIP, KLK11, NCAPD3, AFM, PJA1, DDHD1, DNAJA2, BECN1, LDLR,
SAMD9, ATP6AP2, RPSA, TXN, BOLL, RAB32, HIBADH, PTS, ALB, KDM1B, CCR10, PGLYRP4, SLC35A2, RPS15A, KIF22, MSRB2, SORD, PLIN3, GABARAPL2, GLRX2, PIK3C3, SNRPD2, ADA2, NKRF, RPL10,
CLEC16A, RPL34, ANPEP, CHMP4B, SIRT2, KPNA3, REEP1, PYCR2, B3GNT1, CTSS, APOD, TGIF2, FBP2, ENPP2, PDSS2, PYCR3, ITLN1, ATG12, SMG1, CTSD, ANK1, RPL3, VLDLR, LPIN1, CREB3L3,
CHMP4A, PLIN2, THADA, EXOSC8, RCAN1, UVRAG, LUZP6, CERS2, ADH4, CYB5A, AVEN, CYP4A22, TMEM18, CP, LMLN, HK1, TIMELESS, NGDN, ZFYVE9, LIPI, ADH1A, GRN, FAT2, MGAM, CAT,
AKT1, KPNA1, EIF5, CLK1, IGF1, ADH1B, APOB, PGD, HLF, RPL19, CA8, ARG2, PGK2, LAP3, CALR, DDC, SNRNP200, RCAN2, GLB1, P4HB, PYCR1, GOLPH3, RPS2, CRIP1, ALAD,
STRBP, RBMS1, EEF2, UPK1B, PAPSS1, SPEN, PTPRE, BMP6, INSRR, SNX9, PGLYRP3, MMP10, UGT8, NLK, RBM15, SH2B1, GLUL, EML1, RHAG, MLXIPL, UQCRFS1, ATL1, NUTF2, CYP20A1, HMGCR,
RPS6, BLM, LYST, DBP, PRODH, SOD2, DBI, VWF, PLA2G1B, CST4, USP2, STK16, COLEC12, RACK1, GSTO1, HMGA1, DEAF1, UPK1A, CST6, ZMYND10, GPI, SQSTM1, CYP2B6, FTO, EEF1A1P6,
CLOCK, MAP1A, GPR148, SNRPD1, PCGF2, DCLRE1C, KDELR1, TPPP, MKKS, TMEFF2, COLQ, RAB3B, CPD, FASN, TPT1, XPA, LSM4, DSTN, DNASE1L3, ATG7, TEF, SPR, CYCS, CYP4A11, OGT,
CTSC, TECR, LEPR, CLEC3A, GNMT, FURIN, DNAH8, HMGCS1, ARL6IP5, BSCL2, MDH2, FOXM1, MTTP, IDH3G, MDH1, HMGCS2, CD1E, GPT2, PTEN, TBP, CLEC2B, CLEC10A, UBAP1, PHF20, EEF1A1,
MC4R, IDH3A, ARG1, FBP1, RHBG, PNLIP, ITGA2, SLC2A8, NR6A1, ODC1, G6PD, IDH3B, FGD1, AGO1, ATG5, UCK2, HHEX, CALM3, ALDOC, CALM2, LSP1, CALM1, ELOVL6, GCG, GYG1,
SHBG
